Therapeutic Target Database, literature-reported target

Drugs by highest clinical status
Investigative: BMS-262084 (inhibitor)

Function: Tryptase is the major neutral protease present in mast cells and is secreted upon the coupled activation-degranulation response of this cell type.
EC number: EC 3.4.21.59
Class: Peptidase
Synonyms: TPSD1; Mast cell mMCP-7-like; HmMCP-3-like tryptase III; Delta tryptase
Gene: TPSD1
Target: Delta-tryptase (TPSD1)
